Phenotype: basal part of cell
Species: Drosophila melanogaster
Database: FlyBase phenotype annotations (phenotypic class, or the anatomical structure affected)

Genes whose perturbation gives this phenotype (4):
- bark (bark beetle): bark<L200> (P-stage, somatic clone) PMID:38305711
- Cdk1 (Cyclin-dependent kinase 1): Cdk1<as2> PMID:38869055
- LanB1 (LanB1): LanB1<KG03456> (P-stage, somatic clone) PMID:39226305
- mys (myospheroid): mys<1> (P-stage, cell autonomous, somatic clone) PMID:39226305
